Organism: Homo sapiens
Source: Enrichr library Azimuth 2023
Set type: marker genes of a cell type
Resource: https://azimuth.hubmapconsortium.org/

Genes (9):
SLC34A2, PGC, NAPSA, MUC1, SFTA3, SFTA2, SFTPD, S100A14, CYB5A

Set: Lung V2 (HLCA)-ann Finest level-AT2
